Organism: Drosophila melanogaster
Source: Gene Ontology annotations
Aspect: molecular function
Evidence codes: IBA biological aspect of ancestor; IDA direct assay; IEA electronic annotation; ISM sequence model; ISS sequence or structural similarity

Genes annotated directly (11):
- Sod1 (Superoxide dismutase 1): enables, IEA; IBA
- Loxl1 (Lysyl oxidase-like 1): enables, IDA PMID:16128571; IEA
- CG42496 (uncharacterized protein): enables, ISS
- CG11590 (uncharacterized protein): enables, IBA
- CG14757 (uncharacterized protein): enables, ISM PMID:17216353
- Sod3 (Superoxide dismutase 3): enables, IEA; IBA
- MtnB (Metallothionein B): enables, IDA PMID:12505162
- ATP7 (ATP7): enables, IEA; IBA; ISS PMID:15239669
- Cox11: enables, IEA; ISS
- Ccs: enables, IEA; IBA
- CG6136 (uncharacterized protein): enables, IBA

Genes annotated directly: enables, IEA (13):
Scox, stw, mt:CoII, Tbh, Sodq, Mco4, CG5235, Mco3, Mco1, olf413, Loxl2, Phm, Cox17

Shown not to apply (1):
- CG42376 (uncharacterized protein): enables, ISS

GO term: copper ion binding
Binding to a copper (Cu) ion.
Identifier: GO:0005507
Synonyms: copper binding
Parent terms: is a transition metal ion binding
